GO term: mitotic spindle midzone
Species: Arabidopsis thaliana
Database: Gene Ontology annotations
Description: The area in the center of the anaphase spindle consisting of microtubules, microtubule bundling factors and kinesin motors where the spindle microtubules from opposite poles overlap in an antiparallel manner.
Identifier: GO:1990023
Parent terms: is a spindle midzone; part of mitotic spindle
Aspect: cellular component
Evidence codes: IBA biological aspect of ancestor; IDA direct assay

Genes annotated directly (2):
- AT1G18550 (ATP binding microtubule motor family protein): is active in, IBA
- MAP65-2 (microtubule-associated protein 65-2): located in, IDA PMID:19060108
